GO term: phosphatidylglycerophosphatase activity
Species: Nakaseomyces glabratus CBS 138
Database: Gene Ontology annotations
Description: Catalysis of the reaction: phosphatidylglycerophosphate + H2O = phosphatidylglycerol + phosphate.
Identifier: GO:0008962
Parent terms: is a phosphatase activity
Aspect: molecular function
Evidence codes: IEA electronic annotation

Genes annotated directly (1):
- CAGL0H04389g: enables, IEA
